Organism: Drosophila melanogaster
Source: Alliance of Genome Resources disease annotations
Further genes annotated only to more specific terms: 883
Evidence codes: IEA electronic annotation

Associated genes (22):
- Act42A (Actin 42A): implicated via orthology, IEA based on ACTB (Hsa)
- Act57B (Actin 57B): implicated via orthology, IEA based on ACTB (Hsa)
- Act5C (Actin 5C): implicated via orthology, IEA based on ACTB (Hsa)
- Act79B (Actin 79B): implicated via orthology, IEA based on ACTB (Hsa)
- Act87E (Actin 87E): implicated via orthology, IEA based on ACTB (Hsa)
- Act88F (Actin 88F): implicated via orthology, IEA based on ACTB (Hsa)
- btl (breathless): implicated via orthology, IEA based on FGFR2 (Hsa)
- Cchl (Cytochrome c heme lyase): implicated via orthology, IEA based on HCCS (Hsa)
- CYLD (Cylindromatosis): implicated via orthology, IEA based on CYLD (Hsa)
- Fit1 (Fermitin 1): implicated via orthology, IEA based on FERMT1 (Hsa)
- Fit2 (Fermitin 2): implicated via orthology, IEA based on FERMT1 (Hsa)
- htl (heartless): implicated via orthology, IEA based on FGFR2 (Hsa)
- Kdm3 (Lysine demethylase 3): implicated via orthology, IEA based on HR (Hsa)
- p120ctn (p120 catenin): implicated via orthology, IEA based on PKP1 (Hsa)
- p53 (p53): implicated via orthology, IEA based on TP53 (Hsa)
- Pgm2a (Phosphoglucomutase 2a): implicated via orthology, IEA based on PGM2L1 (Hsa)
- Pgm2b (Phosphoglucomutase 2b): implicated via orthology, IEA based on PGM2L1 (Hsa)
- Pomp (pomp): implicated via orthology, IEA based on POMP (Hsa)
- Sod2 (Superoxide dismutase 2 (Mn)): implicated via orthology, IEA based on SOD2 (Hsa)
- Src42A (Src oncogene at 42A): implicated via orthology, IEA based on Fyn (Mmu)
- vap (vacuolar peduncle): implicated via orthology, IEA based on RASA1 (Hsa)
- Xpd (Xeroderma pigmentosum D): implicated via orthology, IEA based on ERCC2 (Hsa)

Disease: skin disease
An integumentary system disease that is located in skin.
Identifier: DOID:37
Synonyms: dermatoses; dermatosis; genodermatosis; skin and subcutaneous tissue disease; skin diseases; skin disorder
Parent terms: is a sensory system disease; is a integumentary system disease; is a Skin and Connective Tissue Diseases
Child terms with annotated genes: cutaneous lupus erythematosus (2); Birt-Hogg-Dube syndrome (2); tyrosinemia type II (1); autoimmune disease of skin and connective tissue (46); epidermal nevus (4); pigmentation disease (99); dermatomyositis (14); granulomatosis with polyangiitis (4); sweat gland disease (17); keratosis (117); dermatitis (68); facial dermatosis (1); scalp dermatosis (7); lipomatosis (17); photosensitivity disease (15); breast disease (397); mastocytosis (1); nail disease (12); hair disease (75); eyelid disease (36); chronic ulcer of skin (6); rosacea (1); Infectious Skin Diseases (45); Acneiform Eruptions (5); Skin Abnormalities (202); Metabolic Skin Diseases (32); Eczematous Skin Diseases (34); Skin Neoplasms (87); Erythema (4); Genetic Skin Diseases (368); Papulosquamous Skin Diseases (34); sebaceous gland disease (7); vascular skin disease (75)
